Organism: Homo sapiens
Source: Enrichr library Human Gene Atlas
Set type: genes expressed above or below average in a tissue or tissue sample
Resource: http://biogps.org/downloads/

Genes (106):
- AAMDC (adipogenesis associated Mth938 domain containing)
- AASS (aminoadipate-semialdehyde synthase)
- ABCB1 (ATP binding cassette subfamily B member 1)
- ABCC3 (ATP binding cassette subfamily C member 3)
- AKR1B1 (aldo-keto reductase family 1 member B)
- ALAS1 (5'-aminolevulinate synthase 1)
- ALDH3A2 (aldehyde dehydrogenase 3 family member A2)
- ALDH3B2 (aldehyde dehydrogenase 3 family member B2)
- AOX1 (aldehyde oxidase 1)
- APOC1 (apolipoprotein C1)
- APP (amyloid beta precursor protein)
- ARC (activity regulated cytoskeleton associated protein)
- ARHGEF40 (Rho guanine nucleotide exchange factor 40)
- ARL13A (ARF like GTPase 13A)
- ATP1B3 (ATPase Na+/K+ transporting subunit beta 3)
- C2CD2 (C2 calcium dependent domain containing 2)
- C7 (complement C7)
- CACNA1H (calcium voltage-gated channel subunit alpha1 H)
- CASP9 (caspase 9)
- CCDC150 (coiled-coil domain containing 150)
- CCN3 (cellular communication network factor 3)
- CRB2 (crumbs cell polarity complex component 2)
- CSMD1 (CUB and Sushi multiple domains 1)
- CSRNP1 (cysteine and serine rich nuclear protein 1)
- CYB5B (cytochrome b5 type B)
- CYP11A1 (cytochrome P450 family 11 subfamily A member 1)
- CYP11B1 (cytochrome P450 family 11 subfamily B member 1)
- CYP11B2 (cytochrome P450 family 11 subfamily B member 2)
- CYP17A1 (cytochrome P450 family 17 subfamily A member 1)
- CYP21A2 (cytochrome P450 family 21 subfamily A member 2)
- DBH (dopamine beta-hydroxylase)
- DHCR24 (24-dehydrocholesterol reductase)
- DLG5 (discs large MAGUK scaffold protein 5)
- DMAP1 (DNA methyltransferase 1 associated protein 1)
- DXO (decapping exoribonuclease)
- EFHC2 (EF-hand domain containing 2)
- EGR1 (early growth response 1)
- EOLA1 (endothelium and lymphocyte associated ASCH domain 1)
- EOLA2 (endothelium and lymphocyte associated ASCH domain 2)
- ETV5 (ETS variant transcription factor 5)
- EXOC3L4 (exocyst complex component 3 like 4)
- FDX1 (ferredoxin 1)
- FDXR (ferredoxin reductase)
- FOSL2 (FOS like 2, AP-1 transcription factor subunit)
- FOXK2 (forkhead box K2)
- HOXA5 (homeobox A5)
- HSD3B2 (hydroxy-delta-5-steroid dehydrogenase, 3 beta- and steroid delta-isomerase 2)
- HSPD1 (heat shock protein family D (Hsp60) member 1)
- HSPE1 (heat shock protein family E (Hsp10) member 1)
- HYMAI (hydatidiform mole associated and imprinted)
- INSR (insulin receptor)
- KBTBD8 (kelch repeat and BTB domain containing 8)
- KCNJ5 (potassium inwardly rectifying channel subfamily J member 5)
- KCNK3 (potassium two pore domain channel subfamily K member 3)
- KLHDC8B (kelch domain containing 8B)
- LDLR (low density lipoprotein receptor)
- LOC442319
- LONRF2 (LON peptidase N-terminal domain and ring finger 2)
- MC2R (melanocortin 2 receptor)
- MCOLN3 (mucolipin TRP cation channel 3)
- MEG3 (maternally expressed 3)
- MERTK (MER proto-oncogene, tyrosine kinase)
- MGARP (mitochondria localized glutamic acid rich protein)
- MINAR1 (membrane integral NOTCH2 associated receptor 1)
- MLXIPL (MLX interacting protein like)
- MOB4 (MOB family member 4, phocein)
- MTSS2 (MTSS I-BAR domain containing 2)
- NPC1 (NPC intracellular cholesterol transporter 1)
- NR4A1 (nuclear receptor subfamily 4 group A member 1)
- NR4A2 (nuclear receptor subfamily 4 group A member 2)
- NR4A3 (nuclear receptor subfamily 4 group A member 3)
- NSDHL (NAD(P) dependent 3-beta-hydroxysteroid dehydrogenase NSDHL)
- NTMT1 (N-terminal Xaa-Pro-Lys N-methyltransferase 1)
- OR1J1 (olfactory receptor family 1 subfamily J member 1)
- PDGFD (platelet derived growth factor D)
- PER1 (period circadian regulator 1)
- PGAP1 (post-GPI attachment to proteins inositol deacylase 1)
- PIK3C2A (phosphatidylinositol-4-phosphate 3-kinase catalytic subunit type 2 alpha)
- PNMT (phenylethanolamine N-methyltransferase)
- POLR1B (RNA polymerase I subunit B)
- POR (cytochrome p450 oxidoreductase)
- PRIM2 (DNA primase subunit 2)
- RAB20 (RAB20, member RAS oncogene family)
- RAD51B (RAD51 paralog B)
- RANBP2 (RAN binding protein 2)
- RUNX1 (RUNX family transcription factor 1)
- SCAP (SREBF chaperone)
- SCARB1 (scavenger receptor class B member 1)
- SH3BP5 (SH3 domain binding protein 5)
- SLC16A9 (solute carrier family 16 member 9)
- SLC19A2 (solute carrier family 19 member 2)
- SLC47A1 (solute carrier family 47 member 1)
- SREBF1 (sterol regulatory element binding transcription factor 1)
- STAR (steroidogenic acute regulatory protein)
- TACR1 (tachykinin receptor 1)
- TAOK2 (TAO kinase 2)
- TH (tyrosine hydroxylase)
- TIPARP (TCDD inducible poly(ADP-ribose) polymerase)
- TNXB (tenascin XB)
- VSTM4 (V-set and transmembrane domain containing 4)
- VWA5B2 (von Willebrand factor A domain containing 5B2)
- WHR1 (winged helix repair factor 1)
- XAGE5 (X antigen family member 5)
- ZNF331 (zinc finger protein 331)
- ZNF75A (zinc finger protein 75A)
- ZNF836 (zinc finger protein 836)

Gene set: AdrenalCortex
